# PSMC2

Organism: Homo sapiens
Source: Enrichr library BioPlex 2017
Set type: proteins that physically interact with the named protein or belong to its complex
Resource: http://bioplex.hms.harvard.edu/

Genes (17):
ADRM1, CCDC74B, CCDC92, MTMR1, NEURL4, PSMB3, PSMB9, PSMC1, PSMC3, PSMC4, PSMC5, PSMD12, PSMD5, RAD21, SMC1A, SMC3, UCHL5
